# synaptic signaling via neuropeptide

Organism: Homo sapiens
Source: Gene Ontology annotations
Aspect: biological process
Evidence codes: IBA biological aspect of ancestor; IDA direct assay; IEA electronic annotation; ISS sequence or structural similarity

Cell-cell signaling to or from a synapse, mediated by a peptide.

Genes annotated directly (4):
- GRM1 (glutamate metabotropic receptor 1): involved in, IDA PMID:27276689; IEA
- GRID2 (glutamate ionotropic receptor delta type subunit 2): involved in, IDA PMID:24357660; IEA
- VGF (VGF nerve growth factor inducible): involved in, IBA
- GRID1 (glutamate ionotropic receptor delta type subunit 1): involved in, IDA PMID:27276689; ISS; IEA

Genes annotated directly: involved in, IEA (4):
PENK, NPPA, NPY, NPY5R

Identifier: GO:0099538
Parent terms: is a synaptic signaling
